Organism: Homo sapiens
Source: GeneSigDB
Tissue: Breast
Study organism: Human
Platform: Custom cDNA Array
Source paper: PMID 15637295, Table51

Genes (38):
AMD1, ANOS1, BNIP3, CAV1, CRAT, CSE1L, DDX11, GLA, HMOX1, IL1RN, ISG20, KNTC1, KPNA1, KRT15, KRT19, LDHA, LIG1, MT1E, MT1F, MUC5B, MYBL1, NPY1R, OLFM1, P4HA2, PIGH,
PIM1, POLR2E, RAB31, RASSF1, RLN2, SLC7A5, SMN1, TFF3, UGT2B15, UGT2B4, UGT2B7, VHL, ZFP36L1

Signature: Breast_Xu05_52genes_upE2_control
TABLE 5. Examples of genes up-regulated by E2 in CON (untransfected) MCF-7 cells 1 Expression also increased by E2 in the presence of pcDNA3.  2 Concordant with published results (see Table 5).
